Organism: Schizosaccharomyces pombe
Source: PomBase single-locus phenotype annotations

Genes whose perturbation gives this phenotype (1):
- num1 (dynein-anchoring factor Num1): mcp5deltaC (partial_amino_acid_deletion, Overexpression, microscopy) PMID:16585273

Phenotype: normal cell cortex morphology during meiotic prophase I
A physical cellular phenotype in which the size, shape, and structure of the cell cortex are normal during prophase of the first meiotic nuclear division. The cell cortex is the region of a cell that lies just beneath the plasma membrane.
Identifier: FYPO:0007171
Synonyms: normal cell cortex morphology during prophase I; normal cell cortex morphology during prophase of meiosis I
Parent terms: is a normal cell cortex morphology
